htt
Homo sapiens, Harmonizome dataset GeneRIF Biological Term Annotations

huntingtin. Huntingtin is a disease gene linked to Huntington's disease, a neurodegenerative disorder characterized by loss of striatal neurons. This is thought to be caused by an expanded, unstable trinucleotide repeat in the huntingtin gene, which translates as a polyglutamine repeat in the protein product. A fairly broad range in the number of trinucleotide repeats has been identified in normal controls, and repeat numbers in excess of 40 have been described as pathological. The huntingtin locus is large, spanning 180 kb and consisting of 67 exons. The huntingtin gene is widely expressed and is required for normal development. It is expressed as 2 alternatively polyadenylated forms displaying different relative abundance in various fetal and adult tissues. The larger transcript is approximately 13.7 kb and is expressed predominantly in adult and fetal brain whereas the smaller transcript of approximately 10.3 kb is more widely expressed. The genetic defect leading to Huntington's disease may not necessarily eliminate transcription, but may confer a new property on the mRNA or alter the function of the protein. One candidate is the huntingtin-associated protein-1, highly expressed in brain, which has increased affinity for huntingtin protein with expanded polyglutamine repeats. This gene contains an upstream open reading frame in the 5' UTR that inhibits expression of the huntingtin gene product through translational repression. [provided by RefSeq, Jul 2008] (NCBI Entrez Gene Database, 3064)

Set type: biological term
Association: gene-biological term associations from literature-supported statements describing functions of genes
Measurement: association by literature curation

Genes (31):
AR, BECN1, CDK5, DNM1L, ERN1, GAPDH, HAP1, HSPA8, HTT, HYPK, LAMP2, MARVELD2, MIR137, MIR146A, MIR148A, MIR150, MIR214, MIR22, PAK1, PCM1, PFDN2, PFDN5, SLC6A4, SNCA, SOD1,
TFEB, TGM2, TP53, TPH2, XPC, ZDHHC17
